Phenotype: Abnormal vitreous humor morphology
Species: Homo sapiens
Database: Human Phenotype Ontology gene annotations
Description: Any structural anomaly of the vitreous body.
Identifier: HP:0004327
Synonyms: Abnormal vitreous humour morphology
Parent terms: is a Abnormal posterior eye segment morphology
Child terms with annotated genes: Posterior vitreous detachment (4); Peripheral vitreous opacities (1); Vitreoretinopathy (24); Amyloid deposition in the vitreous humor (1); Vitreous hemorrhage (14); Remnants of the hyaloid vascular system (14); Vitritis (6); Optically empty vitreous (3); Asteroid hyalosis (4); Membranous vitreous appearance (1); Vitreous floaters (13); Pseudoglioma (1)

Genes with this phenotype in their diseases (15):
- BMP4 (bone morphogenetic protein 4): Stickler syndrome type 2 (ORPHA:90654, very frequent)
- COL11A1 (collagen type XI alpha 1 chain): Stickler syndrome type 2 (OMIM:604841, 7/7); Marshall syndrome (ORPHA:560, frequent); Stickler syndrome type 2 (ORPHA:90654, very frequent)
- COL18A1 (collagen type XVIII alpha 1 chain): Knobloch syndrome (ORPHA:1571, frequent)
- COL2A1 (collagen type II alpha 1 chain): Stickler syndrome type 1 (ORPHA:90653, very frequent); Achondrogenesis type 2 (ORPHA:93296, occasional)
- COL9A1 (collagen type IX alpha 1 chain): Autosomal recessive Stickler syndrome (ORPHA:250984, frequent)
- COL9A2 (collagen type IX alpha 2 chain): Autosomal recessive Stickler syndrome (ORPHA:250984, frequent)
- COL9A3 (collagen type IX alpha 3 chain): Autosomal recessive Stickler syndrome (ORPHA:250984, frequent)
- COX7B (cytochrome c oxidase subunit 7B): Microphthalmia with linear skin defects syndrome (ORPHA:2556, frequent)
- HCCS (holocytochrome c synthase): Microphthalmia with linear skin defects syndrome (ORPHA:2556, frequent)
- LOXL3 (lysyl oxidase like 3): Autosomal recessive Stickler syndrome (ORPHA:250984, frequent)
- LRP5 (LDL receptor related protein 5): Osteoporosis-pseudoglioma syndrome (ORPHA:2788, frequent)
- NDP (norrin cystine knot growth factor NDP): Norrie disease (ORPHA:649, frequent)
- NDUFB11 (NADH:ubiquinone oxidoreductase subunit B11): Microphthalmia with linear skin defects syndrome (ORPHA:2556, frequent)
- PAK2 (p21 (RAC1) activated kinase 2): Knobloch syndrome (ORPHA:1571, frequent)
- RPGRIP1 (RPGR interacting protein 1): Leber congenital amaurosis 6 (OMIM:613826, 2/10)

Further genes annotated to more specific terms (38):
- ARL3 (ARF like GTPase 3)
- ARSK (arylsulfatase family member K)
- ATOH7 (atonal bHLH transcription factor 7)
- BAP1 (BRCA1 associated deubiquitinase 1)
- BCOR (BCL6 corepressor)
- BEST1 (bestrophin 1)
- CAPN5 (calpain 5)
- COL11A2 (collagen type XI alpha 2 chain)
- CRB1 (crumbs cell polarity complex component 1)
- CRPPA (CDP-L-ribitol pyrophosphorylase A)
- CTNNB1 (catenin beta 1)
- ERBB3 (erb-b2 receptor tyrosine kinase 3)
- ESAM (endothelial cell adhesion molecule)
- FZD4 (frizzled class receptor 4)
- GON4L (gon-4 like)
- HLA-A (major histocompatibility complex, class I, A)
- HYAL2 (hyaluronidase 2)
- ITGAV (integrin subunit alpha V)
- KCNJ13 (potassium inwardly rectifying channel subfamily J member 13)
- LAMB2 (laminin subunit beta 2)
- NF2 (NF2, moesin-ezrin-radixin like (MERLIN) tumor suppressor)
- NOTCH3 (notch receptor 3)
- NR2E3 (nuclear receptor subfamily 2 group E member 3)
- P3H2 (prolyl 3-hydroxylase 2)
- PAX6 (paired box 6)
- PPP2R5C (protein phosphatase 2 regulatory subunit B'gamma)
- PROC (protein C, inactivator of coagulation factors Va and VIIIa)
- PRPF8 (pre-mRNA processing factor 8)
- PRR12 (proline rich 12)
- RB1 (RB transcriptional corepressor 1)
- RS1 (retinoschisin 1)
- SIX3 (SIX homeobox 3)
- SMC5 (structural maintenance of chromosomes 5)
- TSPAN12 (tetraspanin 12)
- TTR (transthyretin)
- VCAN (versican)
- ZNF408 (zinc finger protein 408)
- ZSWIM6 (zinc finger SWIM-type containing 6)
